Organism: Homo sapiens
Source: ChEA3 tissue library, urinary
Content: genes co-expressed with the factor in samples of this tissue

Co-expressed genes (300):
AKAP11, DICER1, PCM1, MLH3, ZNF84, ZC3H11A, FNDC3A, TNKS, ZNF776, ZNF292, ZNF248, ATF7IP, ZNF33A, DMTF1, PPP1R9A, FBXL4, PIK3C2A, ZNF25, TRIP11, CMTR2, LATS1, TTC17, ZNF181, PHF3, ZNF260,
TJP1, ZNF577, SMAD4, PIAS1, BPTF, PIK3C3, SESN3, FHIP2A, ZNF134, BRD7P4, ATG2B, UTRN, ZNF254, ZNF334, SETX, ZMYM2, SLF2, RP11-162G10.1, NHLRC2, ZNF641, CASD1, MED23, TCF12, ZNF41, SUPT20H,
DDX18P1, DYNC1LI2, ZNF407, ZNF518B, TOGARAM1, LPP, ZNF772, ENTPD4, ZBTB38, CHD9, OGA, ARID2, MPDZ, TSC1, PCNX4, SCAF11, RP11-342L8.2, IBTK, HELZ, ZNF528, ZNF12, CPED1, PCNX1, ZNF441, STX7,
ZNF542P, RBAK, TIA1, ZSCAN26, RAB11FIP1P1, DPY19L3, ZDHHC17, APPBP2, ALG10B, ZNF780B, ZBTB37, AKAP9, ZNF507, ZNF510, SOS1, RYR2, RESF1, ZNF614, ZNF10, DDX3P1, ZNF616, ZNF112, MRTFB, B3GALT2, TP53BP1,
ZNF594, ZBTB1, TXNP5, ZNF160, SEC31A, ZNF132, NHS, ZNF671, ALMS1, MGA, ZFYVE16, RFX3, BAZ2B, ZNF107, BMPR2, BRD10, ZNF37A, PSD3, EPM2AIP1, ADD3, MKLN1, OR7E7P, NF1, RCOR3, PYGO1,
SEL1L, PCGF5, REV3L, ZNF229, ZNF880, ARHGAP21, RFX7, AFF4, SF3B1, APPL2, GAB1, ZNF106, MYO9A, TET2, TRAJ30, MON2, POLI, MARF1, ZNF417, USP45, PHACTR2, RP11-712B9.6, CHIC1, FAT4, ZNF75D,
MLLT10, SECISBP2L, RGPD6, ZNF354C, KMT2A, RP11-484D2.3, ZNF700, DOP1A, PANK3, ZNF91, ZFX, ZNF708, RRAGB, ZNF418, JMJD1C, ZBTB34, RNF38, ZKSCAN8, KLHDC10, ATE1, FBXO38, ZNF135, ZNF799, MBD5, RSL24D1P8,
SLC12A2, ZNF606, NFAT5, PIKFYVE, FBXO30, USP34, ZNF736, ZNF680, RP11-271K11.5, ZNF610, ZBTB40, FRYL, PARVA, KIAA0753, DNAJC10, PCDHGB9P, RBL2, JMY, SETD2, CPLANE1, APC, FKBP1AP2, KLF12, ZDHHC21, CHD6,
FBXO25, PTAR1, ZNF43, MAP1B, PCMTD2, KMT2C, UACA, ZNF280D, BICRAL, RNF111, VPS13C, ZFP3, PGM3, PPP1R12B, OR52B5P, PTCH1, ZNF138, LRCH1, ZKSCAN1, MUC5B, SMAD5, ERCC6L2, ZFP62, GIT2, MANEA,
RP11-274B21.1, RP11-403E24.1, KCTD9P1, PDE10A, ZBTB10, SOCS6, UBR2, CAP2P1, MARCHF7, SPG11, GNA13, PJA2, AQR, MTUS1, RP11-795J1.2, N4BP2, SPTLC2, ZNF253, ZNF33B, ZNF175, LAMC1, BLTP1, PTPN14, COG3, FAM120B,
ABHD13, ZNF559, ZNF197, ZNF558, TBCK, UBR1, RP11-690D19.4, NHLRC3, ZNF224, AFDN, MAML2, UFL1, ABI3BP, PPP4R1L, NR2C1, KIDINS220, OR2A3P, CYBRD1, BNIP2, PCDHGA9, ATG14, AC003989.4, GPCPD1, VPS8, COG5,
PDZD8, IGSF10, DNAAF9, RPL21P123, ZNF140, ZNF571, VEZF1, MED13L, LAMB1, VEZT, SPACA5, RP11-108A14.2, NIP7P3, RAB11FIP2, ZNF655, OGT, GPATCH2L, RP11-835E18.4, WDFY3, AC000374.1, TCP11L2, GXYLT1, APOD, CTB-78O21.1, ZNF83

Transcription factor: ZFP28 (ZFP28 zinc finger protein)
